# brisc complex

Organism: Homo sapiens
Source: Harmonizome dataset COMPARTMENTS Text-mining Protein Localization Evidence Scores
Set type: cellular component
Association: protein-cellular component associations from automated text-mining of biomedical literature
Measurement: association by text-mining

A protein complex that contains the FAM175B/ABRO1, BRCC3/BRCC36, BRE/BRCC45 and MERIT40/NBA1 proteins, and specifically cleaves K63-linked polyubiquitin chains. (Gene Ontology, GO_0070552)

Genes (21):
- ABRAXAS2 (abraxas 2, BRISC complex subunit)
- BRCC3 (BRCA1/BRCA2-containing complex subunit 3)
- BABAM1 (BRISC and BRCA1 A complex member 1)
- CMC4 (C-X9-C motif containing 4)
- UIMC1 (ubiquitin interaction motif containing 1)
- THAP5 (THAP domain containing 5)
- BABAM2 (BRISC and BRCA1 A complex member 2)
- PSMD14 (proteasome 26S subunit, non-ATPase 14)
- ATF5 (activating transcription factor 5)
- UBD (ubiquitin like modifier D)
- IFNAR1 (interferon alpha and beta receptor subunit 1)
- USP7 (ubiquitin specific peptidase 7)
- SHMT2 (serine hydroxymethyltransferase 2)
- COPS5 (COP9 signalosome subunit 5)
- BRCA1 (BRCA1 DNA repair associated)
- JUND (JunD proto-oncogene, AP-1 transcription factor subunit)
- MECOM (MDS1 and EVI1 complex locus)
- KLF10 (KLF transcription factor 10)
- NLRP3 (NLR family pyrin domain containing 3)
- ATF4 (activating transcription factor 4)
- CARD17P (caspase recruitment domain family member 17, pseudogene)
